# congenital myasthenic syndrome 4B

Organism: Drosophila melanogaster
Source: Alliance of Genome Resources disease annotations
Evidence codes: IEA electronic annotation

A congenital myasthenic syndrome characterized by autosomal recessive inheritance of postsynaptic neuromuscular junction defects, early-onset progressive muscle weakness, and kinetic abnormalities of the AChR channel that has material basis in homozygous or compound heterozygous mutation in the CHRNE gene on chromosome 17p13.

Associated genes (1):
- nAChRbeta1 (nicotinic Acetylcholine Receptor beta1): implicated via orthology, IEA based on CHRNE (Hsa)

Identifier: DOID:0110677
Synonyms: CMS4B; congenital myasthenic syndrome 4B, fast-channel
Parent terms: is a autosomal recessive disease; is a Congenital Myasthenic Syndrome, Fast-Channel; is a congenital myasthenic syndrome 4
